Organism: Homo sapiens
Source: Enrichr library Rummagene kinases
Set type: gene sets mined from supplementary tables of open-access papers
Resource: https://rummagene.com/

Genes (46):
- CTNNA2 (catenin alpha 2)
- ADGRL3 (adhesion G protein-coupled receptor L3)
- PARVA (parvin alpha)
- TRHR (thyrotropin releasing hormone receptor)
- CRY1 (cryptochrome circadian regulator 1)
- MYCLP1 (MYCL pseudogene 1)
- CD2 (CD2 molecule)
- KIAA0825 (KIAA0825)
- VPS4B (vacuolar protein sorting 4 homolog B)
- TRPS1 (transcriptional repressor GATA binding 1)
- RAB11FIP2 (RAB11 family interacting protein 2)
- GOLGB1 (golgin B1)
- PARM1 (prostate androgen-regulated mucin-like protein 1)
- PLA2G4A (phospholipase A2 group IVA)
- LMCD1 (LIM and cysteine rich domains 1)
- NXPH1 (neurexophilin 1)
- NTRK2 (neurotrophic receptor tyrosine kinase 2)
- CHSY3 (chondroitin sulfate synthase 3)
- KRT6C (keratin 6C)
- MAST4 (microtubule associated serine/threonine kinase family member 4)
- SLITRK1 (SLIT and NTRK like family member 1)
- FGF14 (fibroblast growth factor 14)
- NDST4 (N-deacetylase and N-sulfotransferase 4)
- LMO7 (LIM domain 7)
- ADRA1D (adrenoceptor alpha 1D)
- PPEF2 (protein phosphatase with EF-hand domain 2)
- TMEM130 (transmembrane protein 130)
- LCLAT1 (lysocardiolipin acyltransferase 1)
- RIMS2 (regulating synaptic membrane exocytosis 2)
- TXNDC8 (thioredoxin domain containing 8)
- TOMM20 (translocase of outer mitochondrial membrane 20)
- UBE2D2 (ubiquitin conjugating enzyme E2 D2)
- ADAM29 (ADAM metallopeptidase domain 29)
- KLHL4 (kelch like family member 4)
- TANK (TRAF family member associated NFKB activator)
- MIPOL1 (mirror-image polydactyly 1)
- PKM (pyruvate kinase M1/2)
- ZFPM2 (zinc finger protein, FOG family member 2)
- ZNF318 (zinc finger protein 318)
- KRT6B (keratin 6B)
- SOX11 (SRY-box transcription factor 11)
- KRT6A (keratin 6A)
- MYCL (MYCL proto-oncogene, bHLH transcription factor)
- NALF1 (NALCN channel auxiliary factor 1)
- CEMIP2 (cell migration inducing hyaluronidase 2)
- TLE4 (TLE family member 4, transcriptional corepressor)

Gene list: PMC9463067-41587 2022 1256 MOESM4 ESM.xlsx-JAK2-DdCBE-Unnamed 12 JAK2
Study: PMC9463067
